Organism: Homo sapiens
Source: Harmonizome dataset PFOCR Pathway Figure Associations 2024
Set type: pathway
Association: protein-pathway associations extracted from figures in published literature
Measurement: association by literature curation

Genes (7):
REL NFATC2 DYRK1A NFATC3 NFATC4 SRR NFATC1

Gene set: PMC2713346__F1
Crz1 enters the nucleus in short stochastic bursts lasting about 2 min after undergoing dephosphorylation in the cytoplasm by the calcium-activated phosphatase calcineurin (Cn) (, ) (Pathway Figure Optical Character Recognition, )
Study: PMC2713346
Link: https://pfocr.wikipathways.org/figures/PMC2713346__F1.html
